# MTF2 (metal response element binding transcription factor 2)

Organism: Homo sapiens
Source: ChEA3 tissue library, cervix
Content: genes co-expressed with the factor in samples of this tissue

Co-expressed genes (300):
ZZZ3, TRMT13, PKN2, THOC1, ZNF680, MYSM1, PHIP, USP33, ITGB3BP, ROCK2, PRKD3, ZC3H11A, NR2C1, PRKAA2, DCAF4L2, POTEF, PANK3, EEF1AKMT2, EFCAB7, SYDE2, RAVER2, ZNF644, DMXL1, PTPN4, CFHR4,
PTCD3, SASS6, RP4-714D9.4, YOD1, ATL2, ZNF326, WDR43, RP13-492C18.2, YTHDC2, FASTKD1, RHOT1, PTAR1, TEX15, PAXBP1, RP11-474D14.2, TLCD4-RWDD3, LTN1, GLMN, ZFAND1, MKLN1, ZGRF1, PDE4D, TLCD4, PRPF40A, RLIM,
SUCLA2P3, SMIM13, RP11-384B12.3, NFIA, NUFIP2, IGHVIII-44, ALG6, TRIM33, STK26, SAMD8, SNRNP48, FAM76B, PRPF39, ZRANB2, RO60, PLK2, SRSF11, ZNF451, VCPIP1, RP11-477E3.2, NANOGP6, SSX2IP, RBAK, RP11-673D15.8, CEP57,
CACUL1, RP11-568G11.4, U2SURP, LPGAT1, SENP6, UCHL5, ZBTB33, TM2D1, ATP5F1AP10, ZXDA, HNRNPDL, CCAR1, HAUS6, DNA2, FUBP1, MPHOSPH9, GTF2H2C_2, TAS2R64P, KLHL11, KLHL15, FHIP2A, PRP4K, FBXO9, LRRC40, DDX20,
FRG1GP, ABCD3, KIF20B, BRWD1, DENND11, RP5-862P8.2, SCML2, CCSAP, ATAD5, NOC3L, DNM1L, NEMP1, THOC2, TOR1AIP2, SLC4A7, CHEK2, RAD51AP1, WWC2, NUP107, RP11-536L3.4, ARHGAP21, LIFR, MRE11, RP11-777F6.3, ABCG2,
GAGE2A, NAE1, TEX56P, RP3-405J10.5, SUZ12, LRRC58, KITLG, MTRF1, SRGAP2C, PLCL2, NSMCE4A, FAR1, MTERF2, CEP290, USP1, EML4, RP11-30H9.1, FAM185BP, XPO4, VPS54, MFSD8, LRP6, HNRNPH1, MAT2A, CLHC1,
SLC25A36, SLF1, REV1, ZNF678, MATCAP2, TASOR, NCK1, RP11-192M23.1, TPR, RBMXL1, RBM26, CSPP1, TUBE1, ZDHHC23, TCERG1, ZXDB, USP25, MPP7, FAM199X, LGR4, SFMBT1, MALT1, FAM217A, SBNO1, ADAT2,
CCDC18, RABGGTB, PPWD1, PRELID3B, TAS2R43, EXO1, PHF6, USP47, CENPF, PRTG, AC091492.2, SPAST, DEPDC1, MTX3, PMS2, FRA10AC1, NKTR, ATF1P1, USP45, LUC7L3, LIN54, RP11-384B12.2, SSX6P, ZNF749, CBR4,
DNAJC6, ZMYM2, TIA1, GOLGA4, PDE7A, SH3GL2, PPP1R15B, NTAN1P2, PTS, ZNF831, ANAPC4, CCDC138, PDE8A, ACADM, PURA, PAIP1P1, ASB14, RP3-408N23.4, TPD52L1, MAGEB2, PNISR, SCML1, CRY1, SLC5A3, LIN9,
CEP97, RANBP6, METTL8P1, FAM185A, CDCA7, UBN2, ZNF207, FBXO43, FANCL, PLEKHA8, GNL3, ZNF121, TTC14, NADK2, AKAP10, TARBP1, TGFBR1, SNRPGP4, RHEBP1, ANKRD20A8P, WAPL, SLC71A1, ANKRD26, SKIC3, RNF169,
ETNK1, MRPL42, CDC7, SPDYA, ZIC5, HLTF, ZBED5, TAF1D, LRPPRC, ZNF148, SNX13, FIGNL1, USP24, ZMYM1, PIK3C2A, SMCHD1, RP11-737O24.3, DENND1B, AL590762.11, PTBP2, SRSF2, RANBP2, PPM1H, MASTL, CREBZF,
PPP4R3B, ZBTB34, RNPC3, ANGPTL3, GCFC2, PTPDC1, CENPU, AMD1, NVL, NAA16, SOHLH2, TUT4, PHF3, RNF19A, DENND5B, ALPK2, RABEP1, MTERF3, TDRD3, RPL31P50, RBM12B, RGPD8, CCDC54, AC000081.2, SCO1
